# MP_INCREASED_HEART_VENTRICLE_MUSCLE_CONTRACTILITY

Organism: Mus musculus
Source: MSigDB 2026.2.Mm, Mammalian Phenotype Ontology

greater than the normal ability of the heart ventricle muscle to shorten or to develop increased tension, often measured by ventricular ejection fraction volume

Members (17):
Anxa6 Mmp9 Nos3 Plau Obscn Igf1 Arrb1 Cav1 Nos1 Cox14 Akap12 Myh6 Gata5 Slc8a1 Pdc Pde1a Ednrb

Exact source: MP:0005600
